GO term: negative regulation of aggregate size involved in sorocarp development
Species: Dictyostelium discoideum
Database: Gene Ontology annotations
Description: Any process that decreases the size of the aggregate formed during sorocarp formation.
Identifier: GO:0031158
Synonyms: down regulation of aggregate size; down-regulation of aggregate size; downregulation of aggregate size
Parent terms: is a regulation of aggregate size involved in sorocarp development
Aspect: biological process
Evidence codes: IDA direct assay; IMP mutant phenotype

Genes annotated directly (9):
- qkgA-2 (ROCO family protein kinase): acts upstream of or within, IMP PMID:12954783
- ifkA (GCN2 subfamily protein kinase): involved in, IMP PMID:12697064
- qkgA-1 (ROCO family protein kinase): acts upstream of or within, IMP PMID:12954783
- cf50-1 (component of the counting factor complex): acts upstream of or within, IMP PMID:12117815
- sglA (S1P lyase): involved in, IMP PMID:11566853
- aprA (PhoPQ-activated pathogenicity-related protein): involved in, IMP PMID:16176950
- cf60 (component of the counting factor complex): involved in, IDA PMID:16963635
- cf50-2 (component of the counting factor complex): acts upstream of or within, IMP PMID:12117815
- alrA (aldehyde reductase): acts upstream of or within, IMP PMID:14551196
